Organism: Sus scrofa
Source: Gene Ontology annotations
Aspect: biological process
Evidence codes: IEA electronic annotation

Genes annotated directly: involved in, IEA (4):
- SLC18A2 (solute carrier family 18 member A2)
- SLC22A2 (solute carrier family 22 member 2)
- SLC22A3 (solute carrier family 22 member 3)
- SLC29A4 (solute carrier family 29 member 4)

GO term: histamine uptake
The directed movement of histamine into a cell, typically presynaptic neurons or glial cells. Histamine is a physiologically active amine, found in plant and animal tissue and released from mast cells as part of an allergic reaction in humans.
Identifier: GO:0051615
Synonyms: histamine import
Parent terms: is a neurotransmitter uptake; is a histamine transport
